Cell type: Myeloid cells, Embryos
Species: Mus musculus
Database: singleCellBase
Subtypes: Monocytes/macrophages
Papers: The molecular anatomy of mammalian upper lip and primary palate fusion at single cell resolution
Tissue: Embryos

Markers, PMID 31118233 (7):
Fcgr4, Csf1r, Trem2, Fcgr3, Fcgr1, Cd200r1, Itgam
